Organism: Candida albicans SC5314
Source: Gene Ontology annotations
Aspect: molecular function
Evidence codes: IBA biological aspect of ancestor; IEA electronic annotation

Genes annotated directly (5):
- CAALFM_C602880WA (uncharacterized protein): enables, IEA; IBA
- CAALFM_C603260WA: enables, IBA
- KEM1 (chromatin-binding exonuclease): enables, IEA
- RNH1 (Rnh1p): enables, IEA; IBA
- RNH35 (ribonuclease H2 catalytic subunit): enables, IBA

GO term: RNA-DNA hybrid ribonuclease activity
Catalysis of the endonucleolytic cleavage of RNA in RNA-DNA hybrids to 5'-phosphomonoesters.
Identifier: GO:0004523
Synonyms: calf thymus ribonuclease H activity; ribonuclease H activity; RNase H activity
Parent terms: is a RNA endonuclease activity producing 5'-phosphomonoesters, hydrolytic mechanism
